SLC25A5
Homo sapiens, miEAA, miRTarBase mature

microRNAs (10):
hsa-miR-106b-5p, hsa-miR-10a-5p, hsa-miR-10b-5p, hsa-miR-26a-5p, hsa-miR-27b-3p, hsa-miR-3198, hsa-miR-361-5p, hsa-miR-636, hsa-miR-877-5p, hsa-miR-92b-3p
